decreased vacuolar lysine level
Schizosaccharomyces pombe, PomBase single-locus phenotype annotations

A cell phenotype observed in the vegetative growth phase of the life cycle in which the amount of L-lysine measured in the vacuole is lower than normal.

Identifier: FYPO:0001610
Synonyms: decreased level of lysine in vacuole; decreased vacuolar L-lysine level; decreased vacuolar lysine level during vegetative growth; reduced level of lysine in vacuole; reduced vacuolar lysine level
Parent terms: is a decreased level of substance in vacuole; is a decreased cellular lysine level

Genes whose perturbation gives this phenotype (3):
- atg22 (vacuolar amino acid transmembrane transporter Atg22): atg22delta (deletion, Substance quantification) PMID:21307582
- avt3 (vacuolar amino acid transmembrane transporter Avt3): avt3delta (deletion, Substance quantification) PMID:26083598
- vma1 (V-type ATPase V1 domain-containing subunit A): vma1delta (deletion, Substance quantification) PMID:19734666
